Organism: Homo sapiens
Source: miEAA, miRTarBase mature

microRNAs (13):
- hsa-miR-1277-5p
- hsa-miR-183-5p
- hsa-miR-190a-3p
- hsa-miR-21-5p
- hsa-miR-2116-5p
- hsa-miR-22-5p
- hsa-miR-3182
- hsa-miR-335-5p
- hsa-miR-361-3p
- hsa-miR-4659a-3p
- hsa-miR-4659b-3p
- hsa-miR-4677-5p
- hsa-miR-5011-5p

microRNA set: ARHGAP21
